Set: Hereditary Breast and Ovarian Cancer Syndrome
Species: Homo sapiens
Database: Enrichr library DisGeNET
Set type: genes associated with a disease
Resource: https://www.disgenet.org

Genes (51):
- CDK2 (cyclin dependent kinase 2)
- RAD51L3-RFFL (RAD51L3-RFFL readthrough)
- C11orf65 (chromosome 11 open reading frame 65)
- BCCIP (BRCA2 and CDKN1A interacting protein)
- CHEK2 (checkpoint kinase 2)
- ATM (ATM serine/threonine kinase)
- NOTCH3 (notch receptor 3)
- HRAS (HRas proto-oncogene, GTPase)
- ALYREF (Aly/REF export factor)
- SEM1 (SEM1 26S proteasome subunit)
- S100A2 (S100 calcium binding protein A2)
- RAD51D (RAD51 paralog D)
- PRSS1 (serine protease 1)
- RIMS2 (regulating synaptic membrane exocytosis 2)
- HSD17B1 (hydroxysteroid 17-beta dehydrogenase 1)
- CDKN2A (cyclin dependent kinase inhibitor 2A)
- HSD11B2 (hydroxysteroid 11-beta dehydrogenase 2)
- EPHA3 (EPH receptor A3)
- HSD17B13 (hydroxysteroid 17-beta dehydrogenase 13)
- PTEN (phosphatase and tensin homolog)
- ERCC4 (ERCC excision repair 4, endonuclease catalytic subunit)
- MLH1 (mutL homolog 1)
- MRE11 (MRE11 double strand break repair nuclease)
- PALB2 (partner and localizer of BRCA2)
- KRAS (KRas proto-oncogene, GTPase)
- BARD1 (BRCA1 associated RING domain 1)
- DDX53 (DEAD-box helicase 53)
- HSD17B7 (hydroxysteroid 17-beta dehydrogenase 7)
- NRAS (NRAS proto-oncogene, GTPase)
- BRCA1 (BRCA1 DNA repair associated)
- NBN (nibrin)
- MSH6 (mutS homolog 6)
- TP53 (tumor protein p53)
- RAD50 (RAD50 double strand break repair protein)
- RAD51 (RAD51 recombinase)
- TWSG1 (twisted gastrulation BMP signaling modulator 1)
- BRIP1 (BRCA1 interacting DNA helicase 1)
- EMSY (EMSY transcriptional repressor, BRCA2 interacting)
- RNU1-4 (RNA, U1 small nuclear 4)
- SLC22A12 (solute carrier family 22 member 12)
- ERBB2 (erb-b2 receptor tyrosine kinase 2)
- RAD51C (RAD51 paralog C)
- TSC1 (TSC complex subunit 1)
- PMS2 (PMS1 homolog 2, mismatch repair system component)
- RASSF7 (Ras association domain family member 7)
- MIR146A (microRNA 146a)
- AR (androgen receptor)
- RAD51B (RAD51 paralog B)
- MSH2 (mutS homolog 2)
- FAP (fibroblast activation protein alpha)
- BRCA2 (BRCA2 DNA repair associated)
